Organism: Mus musculus
Source: MSigDB 2026.2.Mm, GO biological process

Members (41):
Abca1 Abca12 Abca2 Abca3 Abca5 Abca7 Abca8a Abca8b Abcg1 Abcg4 Adipoq Apoa1 Apoe Cav1 Ces1a Ces1e Ces1f Ces1g Eepd1 Egf Gps2 Irak1 Lamtor1 Lrp1 Mapk3
Naxe Nfkb1 Nr1h2 Nr1h3 Pla2g10 Pltp Pon1 Pparg Ptch1 Shh Sirt1 Srebf2 Trem2 Ttc39b Yjefn3 Zdhhc8

Set: GOBP_REGULATION_OF_CHOLESTEROL_EFFLUX
regulation of cholesterol efflux
Exact source: GO:0010874
